Structure: ABalpppapa
Species: Caenorhabditis elegans
Database: Alliance of Genome Resources curated wild-type expression
Description: embryonic cell
Identifier: WBbt:0005930
Parent terms: is a embryonic cell

Genes expressed here (2):
- egl-18 (Putative transcription factor egl-18): (Nematoda Life Stage, in situ reporter) PMID:11532911
- elt-6 (Transcription factor elt-6): (Nematoda Life Stage, in situ reporter) PMID:11532911
